GO term: microtubule binding
Species: Canis lupus familiaris
Database: Gene Ontology annotations
Description: Binding to a microtubule, a filament composed of tubulin monomers.
Identifier: GO:0008017
Parent terms: is a tubulin binding
Child terms with annotated genes: microtubule plus-end binding (18); microtubule minus-end binding (10)
Aspect: molecular function
Evidence codes: IBA biological aspect of ancestor; IEA electronic annotation; ISS sequence or structural similarity

Genes annotated directly (5):
- ARHGEF2 (Rho/Rac guanine nucleotide exchange factor 2): enables, IEA; ISS
- BIRC5 (baculoviral IAP repeat containing 5): enables, ISS
- CCDC66 (coiled-coil domain containing 66): enables, IBA; IEA; ISS
- GAPDH (glyceraldehyde-3-phosphate dehydrogenase): enables, ISS
- RP1 (RP1 axonemal microtubule associated): enables, IEA; ISS

Genes annotated directly: enables, IEA (140):
A0A8I3MHE3, A0A8I3MRE1, A0A8I3NPG2, A0A8I3P3I5, A0A8I3P4P5, A0A8I3RTC5, ALMS1, ARL3, C10orf90, CAMSAP1, CAMSAP2, CAMSAP3, CAPN6, CCDC13, CCDC187, CCDC61, CCDC69, CCDC88B, CCP110, CCSER2, CENPF, CENPV, CEP135, CEP295, CEP350,
CEP44, CEP57L1, CFAP100, CLIP1, CLIP2, CLIP3, CRIPT, DCDC1, DCTN1, DCX, DIAPH3, DLGAP5, DNAI7, DNM1, DRC4, DRG1, EML3, EML6, EZR, FAM161A, FES, FHDC1, FTCD, GABARAP, GAS2,
GAS2L1, GAS2L2, GAS2L3, GJB6, HAUS8, HDAC6, IFT54, JAKMIP1, JAKMIP2, JAKMIP3, KATNA1, KATNAL1, KATNAL2, KATNB1, KATNBL1, KATNIP, KIF11, KIF13A, KIF15, KIF1A, KIF1B, KIF1C, KIF21B, KIF24, KIF27,
KIF2A, KIF3A, KIF3B, KIF4A, KIF5A, KIF5C, KIFC1, KIFC2, KIFC3, KNL1, LOC100682736, LOC102152698, LOC489893, LUZP1, MACF1, MAP1A, MAP6D1, MAP7D2, MAP9, MAPRE1, MAPRE2, MAPRE3, MAPT, MAST1, MID1,
MID2, MX1, NAV3, NDC80, NDE1, NDRG1, NUF2, NUMA1, OGG1, PEX14, PLK1, POLB, PRNP, RAB11A, RACGAP1, RCC2, REEP4, RGS14, RMDN1, RPS3, SACK1D, SKA2, SKA3, SPACA9, SPAG5,
SPAG6, SPAG8, SPAST, SPC24, SSNA1, STRBP, SVBP, TERF1, TOGARAM1, TRIM54, TUBGCP6, VAPB, WDR90, WHAMM, ZNF207

Genes annotated directly: enables, IEA; IBA (46):
NDEL1, KIF9, KIF18B, PRC1, MAP10, CEP57, KIF2C, KIF21A, MAP6, SAXO6, APC, KIF18A, KIF6, HOOK1, MAP1S, KIF26B, APC2, KIF13B, SAXO2, MAP4, KIF25, KIF12, KIF20B, KIF7, KIF20A,
SAXO1, HOOK3, KIF23, MAP2, KIF19, MAP1B, CCDC181, KIF2B, CENPE, DST, KIF16B, KIF5B, KIF22, KIF3C, FMN1, HOOK2, SKA1, KIF26A, KIF17, LOC102153289, KIF14

Genes annotated directly: enables, IBA; IEA (47):
REEP2 MTUS1 CKAP5 EML4 KRIT1 DNM1L A0A8I3S0P2 SPEF1 PSRC1 CCDC88A QTRT1 SPATA4 CLASP1 MAST2 EML1 LOC100687713 REEP3 GTSE1 HAUS6 CGN SPIRE2 EML5 CDK5RAP2 CLASP2 LOC119864915
LOC119868166 MTUS2 CCDC170 MX2 ABRAXAS2 CCDC88C RMDN3 MTCL1 TOGARAM2 REEP1 FSD1 EML2 DNM3 CCSAP SPIRE1 LOC100683373 OPA1 TPGS1 CFAP157 ABRAXAS1 LOC119868890 RMDN2

Genes annotated directly: enables, IBA (4):
A0A8I3N7J8, FMN2, NME8, MTCL2

Further genes annotated to more specific terms (7):
TUBGCP5, CLIP4, TUBGCP4, TBCB, TUBGCP3, TUBGCP2, HAUS7
